# PMC7503882 F2

Organism: Homo sapiens
Source: Enrichr library PFOCR Pathways 2023
Set type: genes read from a pathway figure of a published paper
Resource: https://pfocr.wikipathways.org/

Genes (12):
- GSK3B (glycogen synthase kinase 3 beta)
- LATS1 (large tumor suppressor kinase 1)
- LATS2 (large tumor suppressor kinase 2)
- LRP5 (LDL receptor related protein 5)
- LRP6 (LDL receptor related protein 6)
- MST1 (macrophage stimulating 1)
- NF2 (NF2, moesin-ezrin-radixin like (MERLIN) tumor suppressor)
- SMAD2 (SMAD family member 2)
- SMAD3 (SMAD family member 3)
- SMAD4 (SMAD family member 4)
- TAFAZZIN (tafazzin, phospholipid-lysophospholipid transacylase)
- TGFB1 (transforming growth factor beta 1)

Study: PMC7503882
